Organism: Xenopus tropicalis
Source: Alliance of Genome Resources disease annotations
Evidence codes: IEA electronic annotation

Associated genes (1):
- rps15a (ribosomal protein S15a): implicated via orthology, IEA based on RPS15A (Hsa)

Disease: Diamond-Blackfan anemia 20
A Diamond-Blackfan anemia that has material basis in heterozygous mutation in the RPS15A gene on chromosome 16p12.3.
Identifier: DOID:0111891
Synonyms: DBA20; RPS15A-related Diamond-Blackfan anemia
Parent terms: is a autosomal dominant disease; is a Diamond-Blackfan anemia
